Organism: Xenopus tropicalis
Source: Alliance of Genome Resources disease annotations
Evidence codes: IEA electronic annotation

Associated genes (1):
- chrna2 (cholinergic receptor, nicotinic alpha 2): implicated via orthology, IEA based on CHRNA2 (Hsa)

Disease: autosomal dominant nocturnal frontal lobe epilepsy 4
An autosomal dominant nocturnal frontal lobe epilepsy that has material basis in heterozygous mutation in the CHRNA2 gene on chromosome 8p21.
Identifier: DOID:0060685
Synonyms: autosomal dominant nocturnal frontal lobe epilepsy type 4; benign familial infantile convulsions 6; benign familial infantile seizures 6; BFIC6; BFIS6; CHRNA2-RELATED DISORDER
Parent terms: is a benign familial infantile epilepsy; is a autosomal dominant nocturnal frontal lobe epilepsy; is a Somnambulism
